Organism: Homo sapiens
Source: miEAA, miRTarBase mature

microRNAs (82):
- hsa-miR-1273h-5p
- hsa-miR-24-3p
- hsa-miR-6779-5p
- hsa-miR-216b-3p
- hsa-miR-4686
- hsa-miR-4279
- hsa-let-7b-5p
- hsa-miR-4465
- hsa-miR-3689c
- hsa-miR-128-3p
- hsa-miR-6780a-5p
- hsa-miR-6783-3p
- hsa-miR-887-5p
- hsa-miR-6513-3p
- hsa-miR-23b-3p
- hsa-miR-6747-3p
- hsa-miR-3913-5p
- hsa-miR-30b-3p
- hsa-miR-6883-5p
- hsa-miR-4526
- hsa-miR-6765-3p
- hsa-miR-455-3p
- hsa-miR-3622b-3p
- hsa-miR-628-5p
- hsa-miR-6869-5p
- hsa-miR-1976
- hsa-miR-30c-2-3p
- hsa-miR-7977
- hsa-miR-3689a-3p
- hsa-miR-495-5p
- hsa-miR-1245b-3p
- hsa-miR-1251-3p
- hsa-miR-3660
- hsa-miR-6511a-5p
- hsa-miR-1297
- hsa-miR-1910-3p
- hsa-miR-1827
- hsa-miR-3714
- hsa-miR-5693
- hsa-miR-3622a-3p
- hsa-miR-23b-5p
- hsa-miR-6799-5p
- hsa-miR-216a-3p
- hsa-miR-1-3p
- hsa-miR-130a-5p
- hsa-miR-6506-3p
- hsa-miR-23c
- hsa-miR-6742-3p
- hsa-miR-4330
- hsa-miR-8062
- hsa-miR-6808-5p
- hsa-miR-6785-5p
- hsa-miR-149-3p
- hsa-miR-26b-5p
- hsa-miR-30c-1-3p
- hsa-miR-3681-3p
- hsa-miR-4284
- hsa-miR-6499-3p
- hsa-miR-6727-3p
- hsa-miR-6788-5p
- hsa-miR-298
- hsa-miR-23a-3p
- hsa-miR-4728-5p
- hsa-miR-1343-3p
- hsa-miR-23a-5p
- hsa-miR-940
- hsa-miR-7106-5p
- hsa-miR-26a-5p
- hsa-miR-450b-5p
- hsa-miR-6852-5p
- hsa-miR-4728-3p
- hsa-miR-8064
- hsa-miR-218-5p
- hsa-miR-6516-5p
- hsa-miR-450a-1-3p
- hsa-miR-6513-5p
- hsa-miR-8057
- hsa-miR-6893-5p
- hsa-miR-3689b-3p
- hsa-miR-3122
- hsa-miR-4722-3p
- hsa-miR-4537

microRNA set: SSR1
